Transcription factor: RAX2 (retina and anterior neural fold homeobox 2)
Species: Homo sapiens
Database: ChEA3, GTEx co-expression library
Content: the 300 genes whose expression follows the factor's most closely across GTEx samples

Co-expressed genes (300):
FSHB, GJB7, LHB, TGFBR3L, CGA, GNRHR, PLD3, SIX6, LHX3, GPR50-AS1, PROP1, COL22A1, IGSF1, POU1F1, NEUROD4, MYO15A, PRL, RTBDN, CHST8, GPR50, VWA7, ARHGAP36, ASIC4, BAIAP3, CHGB,
MIR7-3HG, HTATSF1, PCSK1N, GH1, LINC01201, POMC, PHF21B, LINC00632, SCG5, ARFGAP1, COL11A2, NLRP1, KSR2, ZNF10, BPIFB3, RIMBP2, NNAT, FOXO6, MDK, C21orf58, GNB3, UGT2A1, INSM1, CUL7, GHSR,
NAALAD2, REC8, COL9A2, PRLHR, GHRHR, FAM163A, CFAP91, P4HTM, TP53BP1, MIAT, MIR503HG, PTPRN, TTC3, LINC01586, OTOS, SYNGAP1, CUTA, EOLA1-DT, P3H3, COG7, QSOX2, ZNF667, PAXBP1-AS1, ZP1, AGO3,
TUB, CELF3, DRD2, MIR1179, VWDE, CERK, ZFR2, GOLGA2, UNC79, IRS4, MAGED1, PLXNA3, UGT2A2, CDRT4, RNF224, SMPD4, ALK, SLC4A8, OR10G3, TBX19, LINC00665, AHI1, EMC10, FBXO16, GPR61,
CHD5, TMEM63C, VWA5B1, DPH1, IFT27, CPSF7, TRPC3, TRHR, SEZ6L2, GCK, LINC01250, PHC1, AMPD2, ARMCX2, CEP126, RADX, CBARP, NSG1, C14orf39, C2orf15, TMEM179, ATP6V0E2-AS1, CFAP47, DZIP3, TRO,
RTL5, ATP8A2, COQ8B, SCG2, NCOR2, NTN5, RTEL1, CNGA3, ZBTB9, TUSC3, CDKN2A, RHBDD2, PPP1R37, ZSCAN1, OTOG, PRR36, MELTF-AS1, EME2, TENM4, GNAS, YIPF2, PCDHB1, TMEM244, FFAR4, TMEM61,
DMRTC1B, LINC00269, SAMD11, CPEB1-AS1, RIIAD1, GOLGA3, EYA1, FANCL, GPR173, LZTR1, RAB36, HDAC6, TPH2, PEG10, TSPYL2, MEAF6, EFHC1, SGSM2, LINC01257, TCTN2, MAGED2, SSBP4, RING1, IFT172, JPX,
CLDN9, MAGEF1, WDR17, TNRC6A, PTOV1, GRM6, AP3D1, ZRANB2, CELSR3, CCDC30, PTPN23, GALR1, MAP6, SLC7A14, FLVCR1, SLC25A14, CITED1, BLTP1, DMRTA2, LINC01567, HES6, TTC8, LINC02082, L3MBTL1, MBTPS1,
SERTM1, LINC01776, CTBP1, ABHD16A, MEG9, CALY, AP1G2, CRMP1, ZMAT1, C17orf107, EOLA2-DT, NAT16, BICDL1, B9D1, DLK1, TAC4, CFC1, ALOX12P2, FAM227A, XRCC1, WDR6, CFAP95, CCDC24, LINC00683, CCR10,
HFM1, FOCAD, GLT8D1, MSI1, TSHB, MBD6, VEPH1, UNC13A, RIC3, TCTN1, SLC22A17, DNAJC3-DT, USP11, CRHR1, FAM86B3P, BBS9, IQCJ, ABCA7, TBL1X, IFT80, ZNF780B, SSTR5, NELFCD, TMEM198, ZNF540,
ARL1, AAAS, ATG13, PLAGL1, LINC00626, CDK20, CELF6, CACNA1D, MTRFR, BEX1, CIRBP, ZDBF2, MEG3, AVPR1B, ABCB8, NUMBL, NPDC1, STK33, SLC25A27, KCNH2, MANEAL, EPCIP, RAB3B, GPR19, CPT1C,
SYTL4, RASD1, JAKMIP3, ETV5, FKBP2, MIR200CHG, ALX3, SSR4, GAGE10, TCEAL6, FAM86B1, CDK9, THAP7, ZSWIM8, PDE6A, CGB5, FOXK1, CCDC181, BSCL2, ZNF23, RNF139-DT, NUDT14, GJD2, MSI2, DTX3
